Transcription factor: Foxf1 (forkhead box F1)
Species: Mus musculus
Database: DoRothEA, low-confidence levels D and E
Confidence scale: A (highest, curated) to E (lowest, predicted from motifs or co-expression)

Confidence E, positive mode of regulation (189):
Abcb1a, Abcb1b, Abl1, Ackr3, Adam33, Adamts1, Ak5, Akap12, Amigo2, Antxr1, Apold1, Arap3, Axl, B3galt1, Btg2, C1s1, C1s2, Cacna2d1, Caskin2, Cav1, Cbfa2t3, Ccl21a, Ccl21b, Ccl21c, Ccl21d,
Ccn1, Ccnd2, Cdh1, Cdh11, Cdh5, Ch25h, Cldnd1, Clec3b, Cntnap1, Col5a1, Col6a1, Col6a2, Colec11, Cox4i2, Crem, Csrp2, Cx3cl1, D630003M21Rik, Dbn1, Dkk3, Dlc1, Dll1, Dusp5, Dusp8, Egfl7,
Egr4, Eid3, Emcn, Emilin1, Exoc3l2, Fam124a, Fbln1, Fbxl7, Fchsd2, Fes, Fhl1, Flt1, Foxf2, Fut1, Fxyd6, Garre1, Gata6, Gcnt4, Gem, Gh, Gja4, Gjc2, Gnao1, Gng11, Guk1,
Hacd4, Hbegf, Heg1, Hes5, Heyl, Hic1, Hnrnpll, Hoxb2, Hspa12a, Icam2, Id2, Itga1, Itih5, Itprip, Jam2, Jam3, Junb, Kcne4, Kcnj8, Kcnk3, Kl, Klf2, Klf4, L1cam, Lama4,
Ldb2, Lims2, Loxl2, Lrrc10b, Lrrc32, Mcam, Meis2, Mgp, Mlkl, Mmrn2, Mrgprf, Myct1, Nap1l5, Ncald, Ncam1, Ndrg1, Necab1, Ngf, Npdc1, Nr4a1, Nr4a2, Nr4a3, Nrarp, Ntm, Nxn,
Pcdh17, Pde10a, Pde1c, Pde7b, Pdlim3, Pdlim4, Pdzd4, Pdzrn3, Phf19, Pkig, Plcb1, Plekho1, Pmepa1, Pmp22, Pomgnt2, Ppp2r5b, Prdm6, Prickle2, Prima1, Prkar2b, Prkg1, Ptgfrn, Ptgs2, Ptp4a3, Pxdn,
Rab34, Ramp2, Ramp3, Rara, Rasip1, Rasl12, Rassf1, Rbm24, Reep2, Rgs2, Rnf122, Rnf180, Ror2, Rras, Sdc3, Sele, Selp, Sema3a, Sema4c, Serpini1, Sertad3, Slco2a1, Smad6, Snrk, Sod3,
Sox17, Spon1, Sstr2, Stard3nl, Tamalin, Tbx3, Tceal7, Tcim, Tead3, Tnfaip1, Tshz3, Usp12, Wfdc1, Zfp36l1
